# ZNF776 (zinc finger protein 776)

Organism: Homo sapiens
Source: ChEA3 tissue library, skin
Content: genes co-expressed with the factor in samples of this tissue

Co-expressed genes (300):
NUFIP2, ZNF587, ZBTB37, AVL9, TIGD1, TRA2B, BIRC6, BRWD1, SLC2A3P4, FRYL, SMAD2, RBM12B, RP11-124L9.2, CHD2, UBR5, RBM39, MON2, NKTR, EPC1, SMG1, ZNF207, ZBED6, RSRC2, NF1, RP11-445J14.1,
MED13, CEP192, ATR, AGO3, ZNF562, JMJD1C, DIS3, RBM15, RP11-674I16.1, SECISBP2, ZNF460, PCNX1, ZNF551, HAPSTR1, INTS6, MAPKAPK5, SMCHD1, MATR3, FUBP1, EDRF1, MDM4, MED28, NOTCH2NLA, METTL21AP1, ZNF644,
KMT2A, BTAF1, ZNF814, RP11-635N19.2, DYRK1A, MGA, PDHA1P1, BLTP1, ZNF445, KMT2C, HELB, CLN5, DMTF1, CCDC125, GPATCH2L, ZNF264, BRAF, ZNF254, AKAP13, VPS13C, DDX17, BOD1L1, POU2F1, CENPC, KCNB1,
CFLAR, HELZ, PDE12, ARHGEF9, HERC1, RIF1, NAIP, RGPD5, TAS2R30, ARID1B, SMG1P1, ZNF121, WASH5P, PDSS1P1, N4BP2, CEP350, PRP4K, PHIP, RP11-17E4.1, CHD6, PHF3, ERVW-1, ZNF280D, PCF11, MED13L,
BAZ2B, RP11-252A24.2, RP11-392O18.2, SPG11, B4GALNT2, SBF2, SMAD4, ZNF788P, NFAT5, ANKRD50, TTC14, ZNF519, ZNF8, RP11-212D19.5, FNBP4, ZKSCAN8, L2HGDH, SCAF11, RIC1, MKLN1, ZNF638, ZNF621, WDFY2, CEP68, APOL4,
UNC80, CHD1, NR2C2, SMG1P3, ATM, SYNRG, RSRP1, MYSM1, LRP6, RLIM, ZNF736, THADA, RBM12, TAOK1, WDFY3, RICTOR, ZNF655, MED17, C12orf76, SLC35A3, SF3B1, ADAM22, UBN2, ZNF431, PARP15,
SFT2D2, RP11-613F22.6, MSI2, RP11-848G14.5, ZNF506, GADL1, ARFGEF1, USP34, MPV17L, DPY19L3, YPEL4, CYB5R4, RALGAPA1, PCDHA4, STARD9, ZNF780B, DENND4C, UBE3A, LRBA, MDN1, WTIP, ANGEL2, CAND1, ACOT11, DCAF16,
CLASP2, RP11-437B10.1, PBRM1, SCAND2P, TAS2R3, ZNF417, VPS13A, PFN1P2, CTD-2554C21.2, MBD5, GIGYF2, VCPIP1, SFPQ, PIKFYVE, ANKRD36, FAM241A, ELF2, AP000769.1, RP11-322D14.1, BPTF, ANKRD17, ABCA9, TNRC6A, NSD1, ZNF844,
UHRF2P1, ZNF623, ASH1L, TET2, RYKP1, RP11-1023L17.1, AC096921.2, PEX26, METTL21A, REL, FGF13, ALG10B, ZNF43, RBM5, NBPF1, ZNF670-ZNF695, MACF1, ZMYM2, AFG2A, SNX13, TMPPE, NOPCHAP1, ZNF26, ZNF292, MYO9A,
UTRN, OPHN1, TMEM161B, LRCH3, HLA-DQA1, TRPM7, MEGF11, WDR33, HECTD4, NFE2L3, AL023806.1, KIAA1328, BMPR1A, SETX, DDHD1, CDKL5, DOCK4, PARP8, RP4-800M22.2, TANC2, POMK, VMP1, ZFC3H1, CYP3A5, KDM5A,
SPDYE16, PIK3C3, SDHCP3, DDX6, PARGP1, EPM2AIP1, TUT4, SLC35E3, KDM4C, SSH2, MCM9, TEX9, ZSCAN25, GTF3AP2, ATAD2B, SP3, DMXL1, AC024560.3, RC3H1, KYNU, UGGT2, BNIP3P8, N4BP2L2, ATF7IP, KIF1B,
FNTA, ZNF493, VPS13B, MTCO1P29, MYORG, PANK3, ZNF507, KLRD1, ICE2, EDDM3CP, NFX1, DENND11, ITPR2, IREB2, ALG11, SUPT4H1P1, TLK2, ELK4, GULP1, SREK1, RPS20P31, ZEB2, ICE1, SEBOX, SETMAR
